# assembly of large subunit precursor of preribosome

Organism: Aspergillus nidulans FGSC A4
Source: Gene Ontology annotations
Aspect: biological process
Evidence codes: IBA biological aspect of ancestor; IEA electronic annotation

The aggregation, arrangement and bonding together of a set of components to form the large subunit precursor of the preribosome.

Genes annotated directly (1):
- tif6: involved in, IBA; IEA

Genes annotated directly: involved in, IEA (5):
ANIA_05865, spb4, ANIA_08073, ANIA_08491, ANIA_04560

Identifier: GO:1902626
Synonyms: preribosome, large subunit precursor formation
Parent terms: is a protein-RNA complex assembly; part of ribosomal large subunit assembly
